Mitochondrial complex I assembly model OXPHOS system
Homo sapiens, Harmonizome dataset WikiPathways Pathways 2024

Link: https://www.wikipathways.org/pathways/WP4324.html
Set type: pathway
Association: protein-pathway associations from curated pathways
Measurement: association by literature curation

Genes (56):
NDUFB5, DMAC2, TMEM186, NDUFB10, NDUFAF7, MT-ND2, NDUFA2, NDUFAF3, NDUFS3, ACAD9, NDUFB3, DMAC1, NDUFB8, MT-ND4L, NDUFV3, MT-ND1, NDUFA10, NDUFAF4, NDUFA8, NDUFC1, TMEM70, NDUFA3, COA1, NDUFAB1, NDUFA1,
NDUFAF1, NDUFV2, NDUFC2, NDUFAF6, NDUFA6, MT-ND4, NDUFA5, MT-ND6, NDUFAF2, NDUFA12, NDUFV1, NDUFS4, NDUFS5, NDUFB9, ECSIT, NDUFA13, NDUFS6, FOXRED1, MT-ND5, NDUFB4, NDUFB1, NDUFS2, TIMMDC1, NDUFA7, NUBPL,
NDUFB6, NDUFB11, TMEM126B, NDUFB2, NDUFB7, NDUFS1
